Relations of Homo sapiens SESN2 in MSigDB transcription factor motif sets, through Pathway Commons

SESN2 has its expression controlled by AHR; DDIT3; FOXO4; HOXA4; MAZ; MEIS1; MYB; NF1; PCBP1; PDX1; RELA [PMID 25637945]; SP1; SPI1; SRY; TFAP4; VSX1; ZIC2.